abnormal mandibular crest
Xenopus tropicalis, Xenbase phenotype annotations

Abnormality of mandibular crest.

Identifier: XPO:0100470
Synonyms: abnormality of mandibular crest

Genes whose perturbation gives this phenotype (1):
- pax9 (paired box 9): morpholino injection PMID:32813698
